Pathway: Glutathione metabolism
Species: Rattus norvegicus
Database: Wikipathways, Enrichment Map gene sets
Identifier: WP469

Genes (15):
- Gstm5l (glutathione S-transferase, mu 5-like)
- G6pd (glucose-6-phosphate dehydrogenase)
- Gstt1 (glutathione S-transferase theta 1)
- Gss (glutathione synthetase)
- Gsr (glutathione-disulfide reductase)
- Gclm (glutamate cysteine ligase, modifier subunit)
- Ggt5 (gamma-glutamyltransferase 5)
- Gstt2 (glutathione S-transferase theta 2)
- Oplah (5-oxoprolinase (ATP-hydrolysing))
- Anpep (alanyl aminopeptidase, membrane)
- Gstm2 (glutathione S-transferase mu 2)
- Gstm3 (glutathione S-transferase mu 3)
- Gpx3 (glutathione peroxidase 3)
- Ggt1 (gamma-glutamyltransferase 1)
- Gstm6 (glutathione S-transferase, mu 6)
